Gene list: ECGI10 OESOPHAGUS
Species: Homo sapiens
Database: Enrichr library Cancer Cell Line Encyclopedia
Set type: genes highly expressed in a cancer cell line relative to other lines
Resource: https://portals.broadinstitute.org/ccle/home

Genes (135):
LOC157381 LINC00479 TGM1 ZXDB CALB1 LOC100505633 TRPV1 DLGAP1-AS2 SHOC1 PTPDC1 INHBE TEKT3 CHST1 REM2 STX19 LOC100506267 SLC67A2 RNF31 IL24 ZNF319 SCN2A UBE2Z MMP13 TENM1 HARBI1
CNTN1 OR51I1 COL28A1 TYMP GABRB1 MAGEB2 CREG2 L3MBTL1 SACK1B KRT16 FAT2 WNT3 DNAH17 LINC01512 CDNF LOC100272228 HBE1 RGS11 KLK8 PLPP6 TMEM182 LOC400655 RNASE7 IL18R1 ABCA13
LOC284080 IL33R ECM2 LOC100506974 C1RL HORMAD1 COX6B2 MARCHF1 RFPL3S BCL2L2 IFNE TTC39B FLJ35024 OLAH AADAC CYP4X1 ALOX12 KRT5 ZNF750 MXD1 NECTIN4 TNNT3 SLC13A3 KHNYN LOC90499
IL1B RNF112 CDC37L1 SLFN5 RPL32P3 TSLP KRT14 NLRP1 SLCO1A2 TMPRSS15 SERPINB3 DMRT3 HTR2C SLC33A1 SEPTIN12 BEST1 PPP4R4 LTB4R METTL25B IL1A FGF21 TM9SF1 DMGDH MIR31HG CCDC17
SLC52A1 B4GALNT2 DSG3 CASP5 FBXL14 SLC22A1 ANKEF1 CXorf58 LOC100272217 MUC5AC MIR205 AOC3 FLYWCH1 KRT17 NFE2L1 IL36G TIMP4 ALOX12P2 MMP28 KRABD2 RHBDL1 PHF3 FLJ31104 SOX15 FLJ45513
OR51B4 NIT1 KLHDC7B LOC100128288 ALOXE3 C5AR1 ACVR1C TP63 KRT6A KRT6C
